Transcription factor: IRF8 (interferon regulatory factor 8)
Species: Homo sapiens
Database: ChEA3 tissue library, lymphatic
Content: genes co-expressed with the factor in samples of this tissue

Co-expressed genes (299):
PXK, NCF1B, NCF1, AIM2, BLK, POU2AF1, POU2F2, CD180, NCF1C, TFEB, BANK1, BTK, CD22, SP140, HLA-DOB, HLA-DMB, CD37, TNFRSF13B, SYK, TLR10, HLA-DOA, HLA-DPB1, HLA-DQB1, CD19, DBNL,
PLEK, BLNK, SPIB, MS4A1, PAX5, MBD4, LAPTM5, FCHSD2, CSK, ADPRH, RP11-330H6.5, TBC1D27P, CYBC1, ADAM19, LYN, TMEM154, CD40, CD79A, RABEP2, LPAR5, CD80, CLEC17A, FGD2, MARCHF1, BTN2A2,
CYB561A3, HLA-DQA1, SEMA7A, HVCN1, GRK3, HLA-DRA, KBTBD8, IRF5, ORAI2, ATPAF2, FAM30C, INPP5D, DOK3, TICAM2, CD74, SOWAHD, ARL11, GRB2, TMED8, ARHGAP25, IL18BP, ANKRD13A, TLR6, CD79B, CYBB,
SNX5, CLECL1, IFT57, EED, TBC1D22A, TRAF3, HLA-DMA, UNC119, PIK3AP1, CNPY3, GGA2, BTBD6P1, NAPSB, DENND3, WDFY4, TNFRSF13C, P2RX5-TAX1BP3, CTSH, NIBAN3, MCM5, PARP15, APOBEC3C, PLEKHF2, PTPN1, TLR7,
UNC93B1, BCL11A, STX7, ST6GAL1, PTK2B, PTPN6, LYL1, TREML2, BCAS4, FCRL1, CD82, QRSL1, RCSD1, KDM4B, DAPP1, ZC3H4, MYO1G, VOPP1, TLE3, UTP6, CARD11, NPM1P25, PTPN18, MS4A14, CTC-281F24.3,
SLC12A3, SIGLEC5, MCOLN2, RNASE6, PRCD, IFI30, TSPAN33, RUBCNL, CXCR5, RHBDF2, HLA-DRB3, CPNE5, SWAP70, ZNF589, ITPR1, TNIP1, BTLA, ADAM28, ANGPTL6, CHMP7, ATP2A3, ZC3H12D, CEP250, SNX11, LILRB1,
DEPDC5, NAGK, GEN1, RILPL2, SLC2A11, ST3GAL5, DOCK10, IGHD, DOCK2, MICAL3, VAV1, ZNF860, GSAP, ZNF107, STRADA, PSD4, TMEM243, DRAM2, PRAG1, CORO1A, ZNF594, TMEM268, NFKBIE, ELL3, SEL1L3,
IKZF3, PLD4, KCNC3, MAP3K14, FCRLA, TRIM38, KLHL6, PARVG, BTN1A1, STAT6, CEPT1, FANCD2, RFTN1, CCDC106, PPM1K, CTSS, ACP5, TNFAIP8, SHISA8, P2RX5, SLC25A19, CR2, TCF3, RAB30, HCLS1,
NCOA3, FCMR, CNTRL, EHD3, SMARCB1, MGAT3, SNX10, TASL, ANP32A, RNASET2, TOR3A, CIITA, SYVN1, HMSD, NCKAP1L, CBLN3, CD72, PRKCB, GRAPL, IQSEC1, PLEKHG7, RAB8A, HLA-DRB1, CCDC88B, TLR9,
LARGE2, BHLHE41, VHL, CYTH4, IFNLR1, BCL2, NUDT1, CNN2, SMG9, COL9A3, NGLY1, RAB4B, LIMD2, CSF2RB, CAPN14, GM2A, DTX1, CTA-150C2.20, KCNN4, DENND4B, LINGO3, PRKD2, RBM6, RPS6KA1, AMPD3,
DOCK8, TIFA, RPL9P33, FCRL5, LY86, CARMIL2, GPATCH11, ARHGAP30, BASP1, ADGRG5, IRF2, ADPGK, ACTR2, PIK3CG, MAN2B1, COL19A1, IGLL5, ARHGAP17, KLHL14, AGRP, RAPGEF1, CD53, SLC15A4, TTC21A, ARHGAP27,
TMEM131, STRBP, CNR2, PPP1R18, PARP1, XXBAC-BPG246D15.9, RALGPS2, P2RY12, JADE3, AATF, SYMPK, TRAK1, HSH2D, ZNF789, IQCB1, FCGR2B, BEND4, GNG7, SLC15A2, RHOH, FBXO41, ZNF418, SKAP2, KCNH8
